Disease: isolated microphthalmia 6
Species: Mus musculus
Database: Rat Genome Database disease ontology annotations
Description: An isolated microphthalmia characterized by autosomal recessive inheritance reduction in eye size that is restricted to the posterior segment of the eye, extreme hyperopia, and short axial length that has material basis in homozygous or compound heterozygous mutation in the PRSS56 gene on chromosome 2q37.
Identifier: DOID:0060835
Synonyms: MCOP6; posterior nonsyndromic microphthalmia; PRSS56-RELATED CONDITION
Parent terms: is a autosomal recessive disease; is a isolated microphthalmia
Evidence codes: IAGP association of genotype and phenotype; ISO sequence orthology

Genes annotated directly (1):
- Prss56 (serine protease 56): IAGP from MouseDO; ISO from OMIM; ISO from ClinVar PMID:16199547
